Scapanus latimanus: curated Gene Ontology annotations
Source: UniProt-GOA
Evidence codes: ISS sequence or structural similarity

mitochondrial inner membrane (cellular component, GO:0005743)
- MT-CYB (Cytochrome b): located in, ISS
